Organism: Rattus norvegicus
Source: Reactome, Enrichment Map gene sets
Note: members projected from human orthologs

Genes (73):
- Adrm1 (ADRM1 26S proteasome ubiquitin receptor)
- Akt1 (AKT serine/threonine kinase 1)
- Anp32a (acidic nuclear phosphoprotein 32 family member A)
- Dcp1a (decapping mRNA 1A)
- Dcp2 (decapping mRNA 2)
- Dis3 (DIS3 exosome endoribonuclease and 3'-5' exoribonuclease)
- Eif4g1 (eukaryotic translation initiation factor 4 gamma 1)
- Elavl1 (ELAV like RNA binding protein 1)
- Exosc1 (exosome component 1)
- Exosc2 (exosome component 2)
- Exosc3 (exosome component 3)
- Exosc4 (exosome component 4)
- Exosc5 (exosome component 5)
- Exosc6 (exosome component 6)
- Exosc7 (exosome component 7)
- Exosc8 (exosome component 8)
- Exosc9 (exosome component 9)
- Hnrnpd (heterogeneous nuclear ribonucleoprotein D)
- Hspa1a (heat shock protein family A (Hsp70) member 1A)
- Hspa1b (heat shock protein family A (Hsp70) member 1B)
- Hspa8 (heat shock protein family A (Hsp70) member 8)
- Hspb1 (heat shock protein family B (small) member 1)
- Khsrp (KH-type splicing regulatory protein)
- Mapkapk2 (MAPK activated protein kinase 2)
- Nup214 (nucleoporin 214)
- Pabpc1 (poly(A) binding protein, cytoplasmic 1)
- Parn (poly(A)-specific ribonuclease)
- Prkca (protein kinase C, alpha)
- Prkcd (protein kinase C, delta)
- Psma1 (proteasome 20S subunit alpha 1)
- Psma2 (proteasome 20S subunit alpha 2)
- Psma3 (proteasome 20S subunit alpha 3)
- Psma4 (proteasome 20S subunit alpha 4)
- Psma5 (proteasome 20S subunit alpha 5)
- Psma6 (proteasome 20S subunit alpha 6)
- Psma7 (proteasome 20S subunit alpha 7)
- Psmb1 (proteasome 20S subunit beta 1)
- Psmb2 (proteasome 20S subunit beta 2)
- Psmb3 (proteasome 20S subunit beta 3)
- Psmb4 (proteasome 20S subunit beta 4)
- Psmb5 (proteasome 20S subunit beta 5)
- Psmb6 (proteasome 20S subunit beta 6)
- Psmb6l1 (proteasome 20S subunit beta 6 like 1)
- Psmb7 (proteasome 20S subunit beta 7)
- Psmc1 (proteasome 26S subunit, ATPase 1)
- Psmc2 (proteasome 26S subunit, ATPase 2)
- Psmc3 (proteasome 26S subunit, ATPase 3)
- Psmc4 (proteasome 26S subunit, ATPase 4)
- Psmc5 (proteasome 26S subunit, ATPase 5)
- Psmc6 (proteasome 26S subunit, ATPase 6)
- Psmd1 (proteasome 26S subunit, non-ATPase 1)
- Psmd11 (proteasome 26S subunit, non-ATPase 11)
- Psmd12 (proteasome 26S subunit, non-ATPase 12)
- Psmd13 (proteasome 26S subunit, non-ATPase 13)
- Psmd14 (proteasome 26S subunit, non-ATPase 14)
- Psmd2 (proteasome 26S subunit ubiquitin receptor, non-ATPase 2)
- Psmd3 (proteasome 26S subunit, non-ATPase 3)
- Psmd6 (proteasome 26S subunit, non-ATPase 6)
- Psmd7 (proteasome 26S subunit, non-ATPase 7)
- Psmd8 (proteasome 26S subunit, non-ATPase 8)
- Rps27a (ribosomal protein S27a)
- Set (Set nuclear proto-oncogene)
- Tnfsf13 (TNF superfamily member 13)
- Tnpo1 (transportin 1)
- Ubb (ubiquitin B)
- Ubbl1 (ubiquitin B like 1)
- Ubc (ubiquitin C)
- Xpo1 (exportin 1)
- Xrn1 (5'-3' exoribonuclease 1)
- Ywhab (tyrosine 3-monooxygenase/tryptophan 5-monooxygenase activation protein, beta)
- Ywhaz (tyrosine 3-monooxygenase/tryptophan 5-monooxygenase activation protein, zeta)
- Zfp36 (zinc finger protein 36)
- Zfp36l1 (zinc finger protein 36, C3H type-like 1)

Pathway: Regulation of mRNA stability by proteins that bind AU-rich elements
Identifier: R-RNO-450531.1
